Organism: Rattus norvegicus
Source: Rat Genome Database disease ontology annotations
Evidence codes: ISO sequence orthology

Genes annotated directly (1):
- Hbb-b1: ISO from ClinVar PMID:25741868

Disease: hemoglobin D disease
Identifier: DOID:5378
Synonyms: Hb-D disease
Parent terms: is a hemoglobinopathy
